Gene set: axonal transport (GO:0098930)
Species: Drosophila melanogaster
Database: FlyEnrichr library GO Biological Process GeneRIF Predicted zscore
Set type: genes predicted for the term from their co-expression with genes already linked to it

Genes (74):
- 18w (18 wheeler)
- AGO1 (Argonaute-1)
- alpha-Spec (alpha Spectrin)
- Als2 (Amyotrophic lateral sclerosis 2)
- aPKC (atypical protein kinase C)
- bchs (blue cheese)
- beta-Spec (beta Spectrin)
- Bruce (BIR repeat containing ubiquitin-conjugating enzyme)
- bun (bunched)
- CadN (Cadherin-N)
- CenG1A (Centaurin gamma 1A)
- CG3632 (uncharacterized protein)
- chn (charlatan)
- Cirl (Calcium-independent receptor for alpha-latrotoxin)
- Dad (Daughters against dpp)
- Dap160 (Dynamin associated protein 160)
- DIP2 (DISCO Interacting Protein 2)
- dlg1 (discs large 1)
- drpr (draper)
- Dys (Dystrophin)
- Egfr (Epidermal growth factor receptor)
- Eph (Eph receptor tyrosine kinase)
- Ephrin (ephrin)
- futsch (futsch)
- fwd (four wheel drive)
- gig (gigas)
- gukh (GUK-holder)
- Hcs (Holocarboxylase synthetase)
- Itpr (Inositol 1,4,5,-trisphosphate receptor)
- jvl (javelin-like)
- klar (klarsicht)
- kug (kugelei)
- Lar (Leukocyte-antigen-related-like)
- Lpin (Lipin)
- Lrrk (Leucine-rich repeat kinase)
- mbc (myoblast city)
- mib1 (mind bomb 1)
- Mical (Molecule interacting with CasL)
- mle (maleless)
- Nf1 (Neurofibromin 1)
- Nrx-1 (Neurexin 1)
- Nrx-IV (Neurexin IV)
- par-1 (par-1)
- Pcf11 (Pcf11 cleavage and polyadenylation factor subunit)
- Pkn (Protein kinase N)
- PlexA (Plexin A)
- PlexB (Plexin B)
- Plp (Pericentrin-like protein)
- poe (purity of essence)
- Psi (P-element somatic inhibitor)
- Rbcn-3A (Rabconnectin-3A)
- rhea (rhea)
- RhoGAPp190 (Rho GTPase activating protein p190)
- rols (rolling pebbles)
- scrib (scribble)
- shot (short stop)
- sick (sickie)
- Sik2 (Salt-inducible kinase 2)
- Sik3 (Salt-inducible kinase 3)
- Slik (Sterile20-like kinase)
- so (sine oculis)
- spen (split ends)
- stan (starry night)
- ths (thisbe)
- Tnks (tankyrase)
- mTor (mechanistic Target of rapamycin)
- trio (trio)
- tud (tudor)
- unc-13 (unc-13)
- vari (varicose)
- Wdr62 (WD repeat domain 62)
- wit (wishful thinking)
- wnd (wallenda)
- wrd (well-rounded)
